Organism: Homo sapiens
Source: Harmonizome dataset GeneRIF Biological Term Annotations
Set type: biological term
Association: gene-biological term associations from literature-supported statements describing functions of genes
Measurement: association by literature curation

Genes (18):
- BCO1 (beta-carotene oxygenase 1)
- BDNF (brain derived neurotrophic factor)
- CD36 (CD36 molecule (CD36 blood group))
- CYP19A1 (cytochrome P450 family 19 subfamily A member 1)
- EDN1 (endothelin 1)
- EDN2 (endothelin 2)
- GH1 (growth hormone 1)
- IGF1 (insulin like growth factor 1)
- LEP (leptin)
- LIPC (lipase C, hepatic type)
- LPL (lipoprotein lipase)
- NPC1L1 (NPC1 like intracellular cholesterol transporter 1)
- PPARG (peroxisome proliferator activated receptor gamma)
- RAC1 (Rac family small GTPase 1)
- S1PR3 (sphingosine-1-phosphate receptor 3)
- SCARB1 (scavenger receptor class B member 1)
- STARD3 (StAR related lipid transfer domain containing 3)
- VEGFA (vascular endothelial growth factor A)

Gene list: lutein
A carotenol that has formula C40H56O2. (Chemical Entities of Biological Interest Ontology, CHEBI_28838)
